Disease: hyperhomocysteinemia
Species: Saccharomyces cerevisiae S288C
Database: Alliance of Genome Resources disease annotations
Description: An amino acid metabolic disorder that involves an abnormally large level of homocysteine in the blood.
Identifier: DOID:9279
Synonyms: homocysteinemia; homocysteine, total plasma, elevated; hyperhomocysteinaemia; hyperhomocysteinemias
Parent terms: is a Vitamin B Deficiency; is a Malabsorption Syndromes; is a amino acid metabolic disorder
Child terms with annotated genes: cystathioninuria (1); homocystinuria (9)
Evidence codes: IEA electronic annotation; IMP mutant phenotype; ISS sequence or structural similarity

Associated genes (7):
- CYS4 (cystathionine beta-synthase CYS4): marker via orthology, IEA based on Cbs (Rno) | implicated via orthology, IEA based on CBS (Hsa); IEA based on Cbs (Mmu)
- MET12 (methylenetetrahydrofolate reductase (NAD(P)H) MET12): implicated via orthology, IEA based on MTHFR (Hsa)
- MET13 (methylenetetrahydrofolate reductase (NAD(P)H) MET13): implicated via orthology, IEA based on MTHFR (Hsa)
- MHT1 (S-adenosylmethionine-homocysteine S-methyltransferase MHT1): implicated via orthology, IEA based on MTR (Hsa)
- SAH1 (adenosylhomocysteinase): implicated via orthology, IEA based on Ahcy (Rno) | implicated, IMP PMID:29414770; ISS based on AHCY (Hsa) PMID:29414770
- SOD2 (superoxide dismutase SOD2): marker via orthology, IEA based on Sod2 (Rno)
- ZWF1 (glucose-6-phosphate dehydrogenase): marker via orthology, IEA based on G6pd (Rno)

Further genes annotated to more specific terms (5):
CYS3, KEL1, KEL2, TSA1, TSA2
